GO term: plasmid recombination
Species: Escherichia coli K-12
Database: Gene Ontology annotations
Description: A process of DNA recombination occurring within a plasmid or between plasmids and other plasmids or DNA molecules.
Identifier: GO:0042150
Parent terms: is a DNA recombination
Aspect: biological process
Evidence codes: IMP mutant phenotype

Genes annotated directly (3):
- argR (DNA-binding transcriptional dual regulator ArgR): acts upstream of or within, IMP PMID:3149585
- pepA (aminopeptidase A/I): acts upstream of or within, IMP PMID:2670557
- xerC (site-specific tyrosine recombinase): acts upstream of or within, IMP PMID:2254268
